Gene list: hsa-miR-125b-5p
Species: Homo sapiens
Database: Harmonizome dataset MiRTarBase microRNA Targets
Link: http://mirtarbase.mbc.nctu.edu.tw/php/detail.php?mirtid=MIRT006472
Set type: microRNA
Association: target gene-microRNA associations from low-throughput or high-throughput microRNA targeting studies
Measurement: association by data aggregation

Genes (289):
PCDHGB2 GRINA MT-ND6 WNK1 SDHB PABPC4 TNFAIP3 RNF144A NKIRAS2 RANBP2 FGFR2 ABCC4 PKM ABCC1 VCL NNT E2F3 MFHAS1 FAM91A1 RRP7A MAPK14 RFWD3 IP6K1 HSPBP1 IGF2
SUPT6H CRTC1 MKNK2 RASAL2 TNRC6B SPRTN KHSRP MTF1 SLC16A4 UBAP2L ZNF875 NRARP HMGA1 ACLY SINHCAF MUC1 GLI1 STARD8 QSOX2 ZNF483 PTOV1 MTMR12 ARID3B KIF24 RYBP
SNRPB AIRIM ETF1 DHX38 TBC1D1 PRKAG1 ACTMAP THUMPD1 EPHA7 UBA6 ADRM1 FBXO38 PALM2AKAP2 COX7C RASGRP1 MYEF2 LYPLA2 MRTO4 BACH1 LIN28B E2F2 CHMP3 RPS7 ERBB2 NRDC
TMEM9 GRIN2A EEF1A1 HUWE1 KMT2D PPM1H SMC2 RPS12 LTV1 ZFYVE1 NEBL GANAB FUS EXOC7 CDRT4 RPL35A ETS1 KPNB1 SLC19A1 GPRIN1 LUC7L3 ZNF212 HMGA2 BCL3 IRF4
LIF PLXND1 EIF4EBP1 UNKL SORT1 CNGB1 MTRF1L HMGN1 HNRNPK SRRM2 NUP93 RPS28 ZMYND11 THAP3 FMNL3 CSRNP2 MED1 THUMPD3 ZDHHC5 KCNS3 RPS3A DDX50 BMPR1B CEMIP2 PRDM1
NDOR1 NES NDC1 CDKN2A TP53INP1 CYP24A1 NTRK3 SAMD10 E2F7 TARDBP SPEN LBX2 CCNE1 NUP205 CCDC124 STRN3 B4GALT3 KRT7 FBXL20 FAM199X BBC3 BMF TP53 CTDSP1 TEF
R3HDM2 PMAIP1 MAP3K2 RMND5A RNASEH2A SMIM8 CBFB CMTM4 EXTL3 RPL3 STAT3 PIGF RGS19 CEBPA AKAP19 HOXA13 TIMM10 SEL1L NSUN2 PTGES USP8 ZNF395 SMO CNOT12 NME2
DYNC2H1 NPTN MMAB WDR11 PDS5A BCL2L13 ADM BCOR SMARCD2 SSR3 S100A8 GALNT18 AURKB LSS EMD RHOV FBN1 DELE1 SLC25A1 SIK2 NHERF2 FXR1 KLF13 PLEKHA8 MMP13
EDEM1 RAF1 CARHSP1 FZD4 VDAC1 EMC1 HSPD1 SMC6 ABL1 ACSS1 MTMR3 RPS6KA1 AKT1 PSAT1 RNH1 SLC7A1 STC2 RIMS4 EIF5 PPAT PLA2G4F EHMT1 CEP170 LSM14B PDZD11
CGN RPLP0 GABRB3 PIP4K2C LACTB MEPCE FAT1 DHX57 PSMB1 PRDX2 ATXN1 BCL2 LTA4H HBS1L CHPF2 BCKDK PAM TAF15 HACL2 PRMT2IP ERBB3 ZNF592 TASOR SUGP2 ABTB1
SLC7A6 VDR HSPA1B SHMT1 TIMM23 NPM1 CD320 MTNAP1 CREBBP H2BC18 SGPL1 SEC24A LIN28A MATR3 ARF3 HK2 SLC35A4 XIAP DGAT1 HDGF PABPC1 THRAP3 IRS4 BTBD3 PARP1
ULK3 CEBPG MYO19 MTMR4 TDG RPL29 FRAT2 SMYD5 BAK1 ESRP2 CASC3 ATP5F1B UNG PCBP2
